Organism: Homo sapiens
Source: Harmonizome dataset Pathway Commons Protein-Protein Interactions
Set type: interacting protein
Association: protein-protein associations from low-throughput or high-throughput protein-protein interaction data
Measurement: association by data aggregation

Genes (10):
FAF2, FIS1, HBB, MAX, MYC, PSAP, SUZ12, TAF1, TUBB, UBC

Set: GDAP1
ganglioside induced differentiation associated protein 1. This gene encodes a member of the ganglioside-induced differentiation-associated protein family, which may play a role in a signal transduction pathway during neuronal development. Mutations in this gene have been associated with various forms of Charcot-Marie-Tooth Disease and neuropathy. Two transcript variants encoding different isoforms and a noncoding variant have been identified for this gene. [provided by RefSeq, Feb 2012] (NCBI Entrez Gene Database, 54332)
Link: http://www.ncbi.nlm.nih.gov/gene/54332
